retinitis pigmentosa 106
Homo sapiens, Alliance of Genome Resources disease annotations

A retinitis pigmentosa that is charaterized by onset of night blindness and/or loss of peripheral vision in adolescence and that has material basis in heterozygous mutation in the RNU6-9 gene on chromosome 19p13.

Identifier: DOID:0051097
Parent terms: is a autosomal dominant disease; is a retinitis pigmentosa
Evidence codes: IAGP association of genotype and phenotype

Associated genes (1):
- RNU6-9 (RNA, U6 small nuclear 9): implicated, IAGP
